CAND1
Homo sapiens, miEAA, NPInter mature

microRNAs (165):
hsa-miR-548d-3p, hsa-miR-1252-5p, hsa-miR-499a-3p, hsa-miR-20a-3p, hsa-miR-545-3p, hsa-miR-30e-3p, hsa-miR-203a-3p, hsa-miR-93-3p, hsa-miR-210-3p, hsa-miR-4676-3p, hsa-miR-144-3p, hsa-miR-4291, hsa-miR-216a-3p, hsa-miR-520d-3p, hsa-miR-15b-5p, hsa-miR-3126-3p, hsa-miR-27b-3p, hsa-miR-222-3p, hsa-miR-196b-3p, hsa-miR-98-5p, hsa-miR-106a-3p, hsa-miR-17-3p, hsa-miR-4279, hsa-miR-4325, hsa-miR-382-5p,
hsa-miR-576-3p, hsa-miR-1-3p, hsa-miR-100-3p, hsa-miR-629-3p, hsa-miR-487a-3p, hsa-miR-3128, hsa-miR-425-5p, hsa-miR-146a-3p, hsa-miR-569, hsa-miR-1323, hsa-miR-595, hsa-miR-4263, hsa-miR-4282, hsa-miR-200b-3p, hsa-miR-429, hsa-miR-377-3p, hsa-miR-555, hsa-miR-19a-3p, hsa-miR-766-3p, hsa-miR-34a-3p, hsa-miR-20b-3p, hsa-miR-376a-3p, hsa-miR-7-2-3p, hsa-miR-489-3p, hsa-miR-34b-3p,
hsa-miR-1244, hsa-miR-155-3p, hsa-miR-613, hsa-miR-3148, hsa-miR-30b-3p, hsa-miR-196a-3p, hsa-miR-548v, hsa-miR-302d-3p, hsa-miR-501-3p, hsa-miR-23b-3p, hsa-miR-616-3p, hsa-miR-363-3p, hsa-miR-548t-5p, hsa-miR-432-3p, hsa-miR-507, hsa-miR-4328, hsa-miR-495-3p, hsa-miR-1914-3p, hsa-miR-130a-3p, hsa-miR-3190-5p, hsa-miR-548x-3p, hsa-miR-1208, hsa-miR-574-3p, hsa-miR-515-3p, hsa-miR-567,
hsa-miR-548o-3p, hsa-miR-922, hsa-miR-195-3p, hsa-miR-1283, hsa-miR-5688, hsa-miR-191-3p, hsa-miR-892c-3p, hsa-miR-221-3p, hsa-miR-106b-3p, hsa-miR-208a-3p, hsa-miR-557, hsa-miR-519e-3p, hsa-miR-526b-3p, hsa-miR-30d-3p, hsa-miR-9-3p, hsa-miR-147b-3p, hsa-miR-548c-3p, hsa-miR-761, hsa-miR-551b-3p, hsa-miR-337-3p, hsa-miR-92a-1-5p, hsa-miR-518c-3p, hsa-miR-513a-3p, hsa-miR-32-3p, hsa-miR-30c-1-3p,
hsa-miR-374c-5p, hsa-miR-3163, hsa-miR-488-3p, hsa-miR-302b-3p, hsa-miR-889-3p, hsa-miR-503-3p, hsa-miR-648, hsa-miR-582-3p, hsa-miR-376b-3p, hsa-miR-6835-3p, hsa-miR-519d-3p, hsa-miR-208b-3p, hsa-miR-103a-2-5p, hsa-miR-143-3p, hsa-miR-29b-1-5p, hsa-miR-105-3p, hsa-miR-2053, hsa-miR-497-3p, hsa-miR-1183, hsa-miR-933, hsa-miR-875-3p, hsa-miR-34c-3p, hsa-miR-3130-3p, hsa-miR-370-3p, hsa-miR-3120-3p,
hsa-miR-367-3p, hsa-miR-136-3p, hsa-miR-3681-3p, hsa-miR-342-3p, hsa-miR-656-3p, hsa-miR-206, hsa-miR-5195-3p, hsa-miR-590-3p, hsa-miR-154-3p, hsa-miR-127-3p, hsa-miR-214-3p, hsa-miR-373-3p, hsa-miR-132-3p, hsa-miR-452-3p, hsa-miR-30a-3p, hsa-miR-374a-3p, hsa-miR-200c-3p, hsa-miR-3161, hsa-miR-376c-3p, hsa-miR-212-3p, hsa-miR-27a-3p, hsa-miR-187-3p, hsa-miR-374b-3p, hsa-miR-23a-3p, hsa-miR-1251-5p,
hsa-miR-524-3p, hsa-miR-19b-1-5p, hsa-miR-1265, hsa-miR-92b-3p, hsa-miR-16-1-3p, hsa-miR-128-3p, hsa-miR-223-3p, hsa-miR-466, hsa-miR-186-3p, hsa-miR-25-3p, hsa-miR-3146, hsa-miR-424-5p, hsa-miR-655-3p, hsa-miR-363-5p, hsa-miR-145-3p
